# hexose transmembrane transporter activity

Organism: Dictyostelium discoideum
Source: Gene Ontology annotations
Aspect: molecular function
Evidence codes: IBA biological aspect of ancestor

Enables the transfer of a hexose sugar, a monosaccharide with 6 carbon atoms, from one side of a membrane to the other.

Genes annotated directly (2):
- symA (calmodulin-binding protein): enables, IBA
- DDB_G0277773 (solute carrier family 2 member protein): enables, IBA

Identifier: GO:0015149
Parent terms: is a monosaccharide transmembrane transporter activity
